primary motor cortex
Mus musculus, Alliance of Genome Resources curated wild-type expression

Identifier: EMAPA:35704
Parent terms: part of frontal cortex
Aspect: anatomical structure

Genes expressed here (31):
- Arc (activity regulated cytoskeletal-associated protein): (TS28, RNA in situ) PMID:25450958; (TS27, RNA in situ) PMID:25450958
- Cygb (cytoglobin): (TS28, RNA in situ) PMID:16899760
- Elmo1 (engulfment and cell motility 1): (TS28, RNA in situ) PMID:31521773
- Elmo2 (engulfment and cell motility 2): (TS28, RNA in situ) PMID:31521773
- Elmo3 (engulfment and cell motility 3): (TS28, RNA in situ) PMID:31521773
- Epha5 (Eph receptor A5): (TS27, knock-in reporter) PMID:19326470; (TS28, knock-in reporter) PMID:19326470
- Fut4 (fucosyltransferase 4): (TS27, immunohistochemistry) PMID:9174259
- Gadd45a (growth arrest and DNA-damage-inducible 45 alpha): (TS28, RNA in situ) PMID:25450958; (TS27, RNA in situ) PMID:25450958
- Gadd45b (growth arrest and DNA-damage-inducible 45 beta): (TS27, RNA in situ) PMID:25450958; (TS28, RNA in situ) PMID:25450958
- Gadd45g (growth arrest and DNA-damage-inducible 45 gamma): (TS27, RNA in situ) PMID:25450958; (TS28, RNA in situ) PMID:25450958
- Grn (granulin): (TS28, knock-in reporter) PMID:20737593; (TS28, immunohistochemistry) PMID:20737593
- Kmt5b (lysine methyltransferase 5B): (TS28, RNA in situ) PMID:36897941
- Olfm2 (olfactomedin 2): (TS28, knock-in reporter) PMID:25218043
- Pcdhb: (TS28, RNA in situ) PMID:22969705
- Pcdhb15 (protocadherin beta 15): (TS28, RNA in situ) PMID:22969705
- Pcdhb16 (protocadherin beta 16): (TS28, RNA in situ) PMID:22969705
- Pcdhb19 (protocadherin beta 19): (TS28, RNA in situ) PMID:22969705
- Pcdhb22 (protocadherin beta 22): (TS28, RNA in situ) PMID:22969705
- Pcdhb3 (protocadherin beta 3): (TS28, RNA in situ) PMID:22969705
- Plxna1 (plexin A1): (TS28, RNA in situ) PMID:19063725
- Plxna2 (plexin A2): (TS28, RNA in situ) PMID:19063725
- Plxna3 (plexin A3): (TS28, RNA in situ) PMID:19063725
- Plxna4 (plexin A4): (TS28, RNA in situ) PMID:19063725
- Prrt2 (proline-rich transmembrane protein 2): (TS28, western) PMID:27052163
- Pvalb (parvalbumin): (TS28, immunohistochemistry) PMID:33100228
- Rbfox3 (RNA binding protein, fox-1 homolog (C. elegans) 3): (TS28, immunohistochemistry) PMID:17656621
- Sema6a (sema domain, transmembrane domain (TM), and cytoplasmic domain, (semaphorin) 6A): (TS28, RNA in situ) PMID:19063725
- Smarcd3 (SWI/SNF related BAF chromatin remodeling complex subunit D3): (TS28, RNA in situ) PMID:14701856
- Socs2 (suppressor of cytokine signaling 2): (TS27, RNA in situ) PMID:10867663
- Tmeff1 (transmembrane protein with EGF-like and two follistatin-like domains 1): (TS28, RNA in situ) PMID:11025219
- Wfs1 (wolframin ER transmembrane glycoprotein): (TS28, RNA in situ) PMID:24694561; (TS27, RNA in situ) PMID:24694561
